# PMC11481653-mmc33.pdf-102-RXRB_RXRB

Organism: Homo sapiens
Source: Harmonizome dataset Rummagene Transcription Factor Associations 2026
Set type: transcription factor
Association: gene-transcription factor associations from automated text-mining of biomedical literature
Measurement: association by text-mining

Genes (12):
AR CAMSAP2 CCNA2 ESR1 HSP90AB1 NCOA1 NCOA2 NOS2 PRSS1 PTGS1 PTGS2 SCN5A

Study: PMC11481653
